Paraparesis, Spastic
Homo sapiens, Harmonizome dataset DisGeNET Gene-Phenotype Associations

Link: https://www.disgenet.org/browser/0/1/0/C0037771
Set type: phenotype
Association: gene-phenotype associations curated from genetic association studies
Measurement: genetic association by data aggregation from genome-wide association and other genetic association studies

Genes (75):
SLC25A15 MICOS13 WDR45 SPG21 PSEN1 KIF1C MTPAP WNK1 GLRA1 SDHB GBA2 GNAO1 BSCL2 TSHZ1 DDHD2 POLG SDHA VPS53 GJC2 EDNRB OPA3 AIMP1 ATXN3 VPS37A RNASEH2A
PEX16 ABCD1 SPAST MECP2 RNF6 EPHB1 CAPN1 TTC19 KY AFG3L2 MFN2 SLC30A10 POMC COASY AAAS PRNP SPART CCDC88C SPG11 ZFYVE26 SAMHD1 RNASEH2B HSPD1 PLP1 ALDH18A1
IFIH1 GJA1 SPG7 TECPR2 DSTYK MTRFR SDHAF1 SDHD KIF1A GBA1 REEP1 RNASEH2C APP KIF5A FA2H DDHD1 SFXN1 SOX10 C19orf12 TREX1 MAG ATP6AP2 ADAR PCYT2 IDUA
